GO term: neutrophil clearance
Species: Mus musculus
Database: Gene Ontology annotations
Description: The selective elimination of senescent neutrophils from the body by autoregulatory mechanisms.
Identifier: GO:0097350
Parent terms: is a apoptotic cell clearance; part of neutrophil homeostasis
Aspect: biological process
Evidence codes: IEA electronic annotation; IGI genetic interaction; IMP mutant phenotype; ISO sequence orthology; ISS sequence or structural similarity

Genes annotated directly (6):
- Anxa1 (annexin A1): involved in, IEA; ISO
- Axl (AXL receptor tyrosine kinase): acts upstream of or within, IGI with Mertk PMID:23878224
- Ccr2 (C-C motif chemokine receptor 2): acts upstream of or within, IMP PMID:9342361
- Hmgb1 (high mobility group box 1): involved in, ISS; IEA; ISO
- Mertk (MER proto-oncogene tyrosine kinase): acts upstream of or within, IGI with Axl PMID:23878224
- Xkr8 (XK related 8): involved in, IMP PMID:29440417
